# superficial stratum of p3B

Organism: Mus musculus
Source: Enrichr library Allen Brain Atlas
Set type: genes expressed above or below the brain average in a brain structure
Resource: http://www.brain-map.org/

Up-regulated or higher (301):
Retreg1, Eno4, Tnfrsf14, Qpct, Styxl1, Cdk20, Arg1, Abca1, Slc16a10, Lenep, Sdc4, Zbtb20, Prkab1, Cftr, Nupr1, Lmbr1l, CSHL1, Cwc15, Spem1, Pabpc4, Klhl1, Zswim1, Hdc, Slc25a24, Pou4f3,
Tdrd9, Fbln1, Spats2l, Alg8, Mindy3, Clptm1l, F2r, Lap3, Zfp42, Rwdd2b, Foxr1, Nek5, Gjb5, Nup42, Itgbl1, Bace2, Sardh, Slc10a4, Mfng, En1, Slc10a1, Cabyr, Vwde, Etaa1, Chrnb3,
F2, Tor1b, Lrrc3b, Ggt1, C6ORF120, Habp2, Rhod, Phospho2, Itgb6, Tiprl, Ccl19, Dennd1b, Efcab5, Nrap, Icam4, Mageb16, Snai3, Mmp14, Ucp2, Vangl2, Ncoa4, Exosc3, Pnpla2, P2ry10, Actl7b,
Fgl2, Cytip, Pard6g, Tmem132c, Krt31, Matn1, Tmem219, Rnase10, Mrc1, Amdhd2, Pbx3, Sema4d, Commd5, Mtmr10, Fgf3, Mbd3l1, G3bp1, Drd2, Myl6b, Hydin, Sema4b, Antxr2, Cdca7, Fank1, Aldh1l2,
Pip, Jarid2, Lat, Rgs1, C10ORF10, Vash2, Sbno2, Duoxa1, Ung, Gabrp, Stc2, Rag1, Alppl2, Fam184a, Lyzl4, Cyp26a1, Sstr1, C21ORF62, Insl5, Isl2, Lsm2, Pms1, Rbmx2, Tmprss3, Chrm5,
Mfsd6l, Lgals4, Efcab7, Zswim5, Atg7, Slc6a3, Fgf21, Ntn1, Rnase4, Gsta3, Kcnd3, Lrrc42, Adh7, Fcgrt, Abcb4, Ccnd3, Slc6a16, Art4, Dhrs7c, UGT1A4, Slc44a4, Thbs3, Trim68, Enox2, Htr6,
Ntsr1, Thumpd1, Aqp7, Cripto, Chrna5, Trhr, Igf2, Lgals3, Ldoc1, Vwce, Cp, Spats1, Lmo2, Il13ra1, Ddc, Blm, Cpne2, Eaf2, Crip1, Tap2, Ttll3, Dera, Arsk, P2rx3, Nutf2,
Or5a1, Ace2, Wnt7b, Rhcg, Mthfd2, Shd, Xcr1, Dppa4, Zng1, Pts, Stab1, Baiap2l1, Macrod1, Rab27a, Shisa2, Adamts1, Arl6, Retsat, Cxcl13, Mageh1, Igf2bp3, Actl9, Fabp5, Batf3, Lamb2,
Cd74, Nrp1, Fam110c, Mgp, Wbp4, Serinc4, Icos, Cgn, Smpd2, Sirt3, Rpap2, Nek2, Lum, Ehf, Capn9, Il1f10, Piwil4, Krt16, Rgr, Pcdhb3, Amhr2, Cd200r1, Nup155, Pafah2, Lix1,
Tgfbr1, Hmgcs2, Tpd52l1, Cep192, Rtp2, Ifna4, Slc13a3, Gstm4, Ccnb1, Ctss, Dcaf10, Aldh1a1, Slc6a12, Pabpc4l, Aif1l, Myl9, Tnfrsf17, Myoc, Alg9, C6ORF211, Pitx2, Zfyve19, Casq1, F13b, Iapp,
Nsun4, Epx, Pthlh, Emp3, Slc18a2, Rhebl1, Dpagt1, Pik3c2a, C2cd3, Krcc1, Ino80c, Pate2, Peli2, Rab7b, Spag1, Or4k1, Gucy2c, Bcs1l, Agmat, Bet1, Cln3, Rab38, Prrt4, KIAA0020, Kcne4,
Clcc1, Cd44, Aspn, Lair1, Creb3l3, Tlr6, Htr3b, Aaas, Spon2, Smad2, Magt1, Foxa1, Aadac, Gch1, Akr1b10, Serping1, Cpxm2, Mylk, Pold2, Itln1, Il1rl1, Nfil3, Lck, Muc13, Vwa1,
Rabgap1l

Down-regulated or lower (300):
Abcc8, Abl1, Acsl1, Adam11, Adam17, Adnp, Adra1a, Agap1, Agxt2, Amigo1, Amt, Ankrd52, Apbb1, Apobr, Arhgap33, Atg5, Atl2, B3gnt7, Bcl11a, Bhlhe40, Bltp3b, Bmal1, Brip1, Brsk2, Bsdc1,
Bysl, C11ORF57, C11ORF87, C17ORF59, C1ORF21, C20ORF194, C4ORF17, C9ORF173, Ca11, Cables1, Cacng5, Caskin1, Ccdc92, Ccdc97, Cdca8, Cdh7, Cdk6, Cep152, Chst10, Chst8, Cic, Clcn1, Cntn3, Col27a1, Col5a3,
Cops3, Cox6a1, Cpeb2, Cpt1a, Crim1, Ctnna2, Cyld, Dach1, Dcaf12l2, Dcaf8, Ddx6, Dgcr8, Dhx32, Dip2c, Dlg5, Dnajb14, Dnmt3a, Drc10, Dtl, Dusp4, Dusp9, Dync2li1, Dyrk1a, E2f2, Egln1,
Ehmt1, Eml1, Endou, Ep300, Evx1, Exd1, Exoc1, Fem1c, Fggy, Fras1, Fstl4, Gabpa, Gdpd5, Glg1, Gnai3, Golga7b, Gpc1, Gpr19, Grem1, Grid2ip, Gstm2, Gucy1b1, H1f3, Hcn4, Hecw1,
Hgs, Hivep3, Hoxa2, Hrh1, Ift54, Iho1, Immt, Imp4, Ing3, Irf4, Itpr1, Katnal2, Kcnab1, Kcnh7, Kcp, Kctd20, Kctd3, Kdm5c, Kdm6a, Khsrp, KIAA0101, Krt82, Laptm4b, Lcn6, Lemd3,
Lig3, LOC100506944, LOC102288414, Lrrc4, Lypd6, Map2k7, Map3k5, Mapk15, Marchf7, Pcm1, Mbip, Mcm7, Mdga2, Med10, Meis2, Metap1, Mga, Midn, Mier3, Mllt6, Mgat2, Mospd2, Mphosph10, Msh6, Mtdh,
Mtus2, Mxd1, Mybpc1, Myh9, Myo9b, Nagk, Nanos2, Nfam1, Nfic, Npb, Npnt, Npvf, Nup153, Oas2, Oit3, Omd, Ophn1, Otof, Pacsin3, Pak1ip1, Pcdh7, Pcsk2, Penk, Phc3, Phf3,
Phf5a, Pik3cb, Pink1, Pitpnm3, Pak1, Pla2g5, Plac8l1, Plbd2, Polh, Ppp1r15b, Ppp1r2, Ppt2, Prdm10, Prdm16, Preb, Pkd1, Prok2, Prpf18, Prpf38b, Psen1, Psmb6, Psmd8, Ptgfrn, Ptprh, Qrich1,
Qtgal, Rab12, Ralgapb, Rbfox1, Rbm15, Rbm7, Reln, Rev3l, Rhbdl3, Rhot1, Rin3, Rnaseh1, Rnf103, Rnf19b, Rnf7, Ros1, Rrm1, Rtf1, Safb, Sdf2l1, Sdf4, Sec24c, Sel1l3, Sestd1, Setd2,
Sgo1, Sh3gl1, Slc13a1, Slc30a7, Slc37a1, Slc5a7, Slco1c1, Slf1, Smad1, Smarca4, Smarcc2, Snapc2, Snn, Snw1, Socs3, Sorcs1, Sowahb, Sp4, Spata22, Spock1, Ss18, St8sia4, Stox2, Stxbp5l, Styxl2,
Susd2, Sycp3, Syne1, Syt10, Syt5, Taf11, Tbc1d30, Tbl1x, Tcirg1, Tesk1, Tfap2b, Tln2, Tm2d2, Tmem209, Tmem25, Tmem74, Tor2a, Trhde, Trim10, Trim36, Trio, Trmt112, Trub1, Tsen34, Tsga10,
Tubgcp6, Ube2c, Ube3c, Ube4b, Ubl4a, Ubxn6, Umodl1, Urm1, Utrn, Vps13b, Vps45, Vsig10l, Wdr33, Wnk2, Xrra1, Zcchc3, Zdhhc21, Zfp341, Zfp609, Zfp652, Zfp687, Zfp771, Zfp800, Zfp804a, ZNF799
